Organism: Mus musculus
Source: Rat Genome Database disease ontology annotations
Evidence codes: IAGP association of genotype and phenotype; ISO sequence orthology

Genes annotated directly (2):
- Fuca1 (fucosidase, alpha-L- 1, tissue): IAGP from MouseDO; ISO from CTD; ISO from OMIM; 2 more
- Dcx (doublecortin): ISO from ClinVar PMID:25741868

Disease: fucosidosis
An autosomal recessive lysosomal storage disease caused by a deficiency of ALPHA-L-FUCOSIDASE activity resulting in an accumulation of fucose containing SPHINGOLIPIDS; GLYCOPROTEINS, and mucopolysaccharides (GLYCOSAMINOGLYCANS) in lysosomes. The infantile form (type I) features psychomotor deterioration, MUSCLE SPASTICITY, coarse facial features, growth retardation, skeletal abnormalities, visceromegaly, SEIZURES, recurrent infections, and MACROGLOSSIA, with death occurring in the first decade of life. Juvenile fucosidosis (type II) is the more common variant and features a slowly progressive decline in neurologic function and angiokeratoma corporis diffusum. Type II survival may be through the fourth decade of life. (From Menkes, Textbook of Child Neurology, 5th ed, p87; Am J Med Genet 1991 Jan;38(1):111-31)
Identifier: DOID:14500
Synonyms: A-fucosidase deficiency; alpha-fucosidase deficiency; alpha Fucosidase Deficiency Disease; alpha-Fucosidase Deficiency Diseases; alpha-L-Fucosidase Deficiency; alpha L Fucosidase Deficiency Disease
Parent terms: is a carbohydrate metabolic disorder; is a Lysosomal Storage Diseases, Nervous System
